# cortisol secretion

Organism: Homo sapiens
Source: Gene Ontology annotations
Aspect: biological process
Evidence codes: NAS non-traceable author statement

The regulated release of cortisol, a steroid hormone that in humans is the major circulating hormone of the cortex, or outer layer, of the adrenal gland.

Genes annotated directly (1):
- GHRL (ghrelin and obestatin prepropeptide): involved in, NAS PMID:17201814

Identifier: GO:0043400
Synonyms: hydrocortisone secretion
Parent terms: is a organic hydroxy compound transport; is a glucocorticoid secretion
